# Neuroferritinopathy

Organism: Homo sapiens
Source: Enrichr library Rare Diseases AutoRIF Gene Lists
Set type: genes associated with a disease
Resource: https://amp.pharm.mssm.edu/geneshot/

Genes (40):
- ATN1 (atrophin 1)
- ATP13A2 (ATPase cation transporting 13A2)
- ATP7A (ATPase copper transporting alpha)
- ATP7B (ATPase copper transporting beta)
- ATXN2 (ataxin 2)
- C19orf12 (chromosome 19 open reading frame 12)
- C9orf72 (C9orf72-SMCR8 complex subunit)
- COASY (Coenzyme A synthase)
- CREBBP (CREB binding lysine acetyltransferase)
- DCAF17 (DDB1 and CUL4 associated factor 17)
- FA2H (fatty acid 2-hydroxylase)
- FBXO7 (F-box protein 7)
- FGF14 (fibroblast growth factor 14)
- FLT1 (fms related receptor tyrosine kinase 1)
- FTL (ferritin light chain)
- FTMT (ferritin mitochondrial)
- FXN (frataxin)
- GAA (alpha glucosidase)
- GRK5 (G protein-coupled receptor kinase 5)
- HFE (homeostatic iron regulator)
- HJV (hemojuvelin BMP co-receptor)
- HTT (huntingtin)
- JPH3 (junctophilin 3)
- KLK6 (kallikrein related peptidase 6)
- NKX2-1 (NK2 homeobox 1)
- NUCLEOLIN (nucleolin multifunctional protein)
- PANK2 (pantothenate kinase 2)
- PINK1 (PTEN induced kinase 1)
- PLA2G6 (phospholipase A2 group VI)
- POLI (DNA polymerase iota)
- POU3F2 (POU class 3 homeobox 2)
- PRKN (parkin RBR E3 ubiquitin protein ligase)
- PRNP (prion protein (Kanno blood group))
- SCD (stearoyl-CoA desaturase)
- SLC6A3 (solute carrier family 6 member 3)
- SPG11 (SPG11 vesicle trafficking associated, spatacsin)
- TBP (TATA-box binding protein)
- TG (thyroglobulin)
- VPS13A (vacuolar protein sorting 13 homolog A)
- WDR45 (WD repeat domain 45)
